Set: MP_ABNORMAL_PROXIMAL_CONVOLUTED_TUBULE_MORPHOLOGY
Species: Mus musculus
Database: MSigDB 2026.2.Mm, Mammalian Phenotype Ontology
Description: any structural anomaly of the convoluted portion of the duct system of the nephron that extends from the renal glomerular capsule in the kidney cortex into the kidney medulla where it joins the loop of Henle; fluid entering the proximal convoluted tubule is reabsorbed into the peritubular capillaries, including approximately two-thirds of the filtered salt and water and all filtered organic solutes; the most distinctive characteristic of the proximal tubule is its brush border (or striated border), not found in the distal convoluted tubule
Exact source: MP:0004756

Members (75):
Adm2, Alms1, Ap3b1, Ap3d1, Aprt, Aqp11, Arhgap35, Bcl2, Bcr, Bcs1l, Bdkrb2, Bloc1s5, C1galt1, Cd151, Cdh4, Clec2h, Col18a1, Col4a1, Cr1l, Crb3, Ctbs, Dkc1, Dzip1l, Fgfr2, Gadd45a,
Galnt11, Golm1, Grm1, Hells, Hexb, Hgsnat, Hmox1, Hp, Hpx, Ift88, Invs, Itga3, Kirrel1, Klf1, Lgmn, Lrp2, Lrrk2, Mep1a, Mep1b, Mmut, Mxi1, Myo1e, Neil1, Nek8, Neu1,
Nos3, Nphs1, Nphs2, Pkd1, Pkd2, Pkhd1, Pmm2, Prickle1, Ptgs2, Ren1, Rpgrip1l, Rrm2b, Sall1, Slc19a3, Slc7a7, Tcf21, Tet2, Tfap2b, Tlr4, Tns1, Umod, Uros, Vegfa, Whamm, Wwtr1
